Organism: Homo sapiens
Source: miEAA, miRWalk GO mature

microRNAs (12):
- hsa-miR-192-5p
- hsa-miR-296-3p
- hsa-miR-124-3p
- hsa-miR-24-3p
- hsa-miR-744-5p
- hsa-miR-222-3p
- hsa-miR-10a-5p
- hsa-miR-34a-5p
- hsa-miR-215-5p
- hsa-miR-186-5p
- hsa-miR-335-5p
- hsa-miR-98-5p

microRNA set: GO0048496 maintenance of organ identity
